Relations of Homo sapiens SULT1E1 in curated interaction databases, through Pathway Commons

SULT1E1 interacts with AGL (BioGRID) [PMID 26344197]; BMPR2 (HPRD) [PMID 15188402]; COPS6 (IntAct/BioGRID/HPRD) [PMID 16169070]; EEF1A1 (IntAct/BioGRID/HPRD) [PMID 16169070]; ENOX1 (IntAct/BioGRID/HPRD) [PMID 16189514]; ERG28 (IntAct/BioGRID/HPRD) [PMID 16169070]; GK (BioGRID) [PMID 26344197]; IGSF21 (IntAct/BioGRID) [PMID 16169070]; LRIF1 (BioGRID/HPRD) [PMID 16169070]; PDE9A (IntAct/BioGRID) [PMID 25416956, 32296183]; RBM48 (IntAct/BioGRID/HPRD) [PMID 16169070]; RIF1 (IntAct) [PMID 16169070]; SETDB1 (IntAct/BioGRID/HPRD) [PMID 16169070]; SLCO2B1 (HPRD) [PMID 16169070]; SULT2B1 (IntAct/BioGRID/HPRD) [PMID 16189514]; TP53 (IntAct/BioGRID/HPRD) [PMID 16169070]; UNC119 (IntAct/BioGRID/HPRD) [PMID 16169070].